Organism: Rattus norvegicus
Source: Rat Genome Database disease ontology annotations
Evidence codes: ISO sequence orthology

Genes annotated directly (1):
- Robo1 (roundabout guidance receptor 1): ISO from OMIM; ISO from ClinVar PMID:25741868

Disease: NEUROOCULORENAL SYNDROME
This disease is an autosomal recessive developmental disorder with highly variable clinical manifestations involving multiple organ systems. Brain imaging usually shows structural midline defects, including dysgenesis of the corpus callosum and hindbrain.
Identifier: DOID:9001814
Synonyms: NORS
Parent terms: is a kidney disease; is a Eye Manifestations
